Organism: Homo sapiens
Source: Harmonizome dataset HMDB Metabolites of Enzymes
Set type: metabolite
Association: protein-metabolite associations by manual literature curation
Measurement: association by literature curation

Genes (34):
PNPLA3, DGAT2, APOB, CPT1A, MOGAT3, LIPG, LIPA, PLB1, SLC27A1, MOGAT2, LPL, LIPE, CEL, PNPLA4, APOA5, APOE, CPT2, PNLIP, CPT1B, MOGAT1, APOC3, CES1, LIPC, MTTP, LIPF,
APOA4, DGAT1, CD36, P4HB, APOA1, CETP, PNLIPRP1, MGLL, PNLIPRP2

Set: TG(18:4(6Z,9Z,12Z,15Z)/20:3n6/22:5(7Z,10Z,13Z,16Z,19Z))
Link: http://www.hmdb.ca/metabolites/HMDB55468
